Relations of Homo sapiens RAB22A in MSigDB transcription factor motif sets, through Pathway Commons

RAB22A has its expression controlled by ESRRA; GTF3A; JUN; LEF1; LHX3; NFE2L1; SP1; SREBF1; TCF3; YY1; ZIC2.